Organism: Canis lupus familiaris
Source: Gene Ontology annotations
Aspect: biological process
Evidence codes: IBA biological aspect of ancestor; IEA electronic annotation

Genes annotated directly (4):
- CPT1A: involved in, IBA; IEA
- CPT1B: involved in, IBA; IEA
- CPT1C: involved in, IBA; IEA
- CROT: involved in, IEA

Further genes annotated to more specific terms (7):
- SLC25A45 (solute carrier family 25 member 45)
- TMLHE (trimethyllysine hydroxylase, epsilon)
- ALDH9A1 (aldehyde dehydrogenase 9 family member A1)
- ACADM (acyl-CoA dehydrogenase medium chain)
- ACADL (acyl-CoA dehydrogenase long chain)
- CRAT
- BBOX1 (gamma-butyrobetaine hydroxylase 1)

GO term: carnitine metabolic process
The chemical reactions and pathways involving carnitine (hydroxy-trimethyl aminobutyric acid), a compound that participates in the transfer of acyl groups across the inner mitochondrial membrane.
Identifier: GO:0009437
Synonyms: carnitine metabolism; vitamin Bt metabolic process; vitamin Bt metabolism
Parent terms: is a amino-acid betaine metabolic process
Child terms with annotated genes: carnitine metabolic process, CoA-linked (3); carnitine biosynthetic process (5)
